collagen type XII trimer
Mus musculus, Gene Ontology annotations

A collagen homotrimer of alpha1(XII) chains; type XII collagen triple helices may link sheet-forming or fibrillar collagens to other structures.

Identifier: GO:0005595
Parent terms: is a FACIT collagen trimer
Aspect: cellular component
Evidence codes: ISO sequence orthology

Genes annotated directly (1):
- Col12a1 (collagen, type XII, alpha 1): part of, ISO
